Set: inhibitors
Species: Homo sapiens
Database: Harmonizome dataset GeneRIF Biological Term Annotations
Set type: biological term
Association: gene-biological term associations from literature-supported statements describing functions of genes
Measurement: association by literature curation

Genes (852):
TLR4, MAOA, ADAMTS1, CHTOP, BRD2, PRKCB, HLA-DRB1, CCL26, ANPEP, POLG, COL4A2, IL12B, SQSTM1, APAF1, ROS1, CASP1, ADAM15, HRAS, TRAF3, GRIN2B, ATOH1, ESR1, TGM2, TP53, BDNF,
MBD2, ILK, AURKA, CREBBP, SOST, MIR181A2, CD1D, HSPB1, PRKACA, SLC2A2, HSP90AB1, UBQLN2, SRD5A2, NOX1, AHR, TMPRSS15, IL31, SLC2A4, SMAD3, TMTC2, PLIN1, ERCC1, CHUK, APOBEC3H, PML,
CCNT1, SLPI, DKK1, ITGB1, MIR221, LMNB1, TEK, FKBP5, MAP3K2, SLC7A5, PLAAT3, HPGD, AGT, ODC1, PRSS3, MASP2, SLIT2, PELP1, IL2RA, FLT3, LEFTY2, NOS2, MMP14, TYK2, CREB3L1,
MAPK15, LONP1, NRAS, STAT5B, TTK, CLDN2, FAS, PIK3CA, DHODH, BRCA1, CD6, WNT2B, SLC6A2, NEDD1, GCG, SLIT1, ASAH1, ADD1, LRPAP1, SP1, ITGB3, RTN4R, HUS1, HIF1AN, UNG,
BCL2L1, APPL1, RHOB, ALCAM, PAX5, EIF4E, CHAT, CYP2A6, P4HTM, UMPS, CDK5R1, DAO, PIN1, ALPL, SMAD6, SYK, TOP1, CASP3, RUNX1T1, S100A4, AKT1, EIF2A, HCAR2, FGFR1, NFYB,
IDO2, SPP1, SPINT1, ERRFI1, PI4KA, SMARCA2, SELPLG, CDK6, C4BPA, PRL, CFH, MTHFR, HSD11B1, PEBP1, RAB11A, HTRA2, TIMP4, KDM5B, GNB1, FOLH1, MALT1, SDHB, BAG3, CYP2C9, ADRB1,
ARRB2, FOXO3, MSRB3, UCP3, PADI4, MMP9, APEX1, HRK, PTK6, H4C16, OSTF1, TAC1, TNF, F11, STIM1, KCNIP3, MIR21, MAP2K2, BDKRB2, ST14, TNFRSF1A, CRTC2, SDC1, OGT, HDAC9,
GPNMB, F2RL3, ACVR1, PTPN11, PDE5A, FGF2, TARDBP, SMOX, FUBP1, ZNF148, MCL1, AXL, PPP1R14B, FGFR3, MMP3, CA2, ATRIP, NQO1, TSPY1, DYNC1I1, SCN10A, LRP5, SLC15A1, DUSP6, F9,
PAWR, YBX1, MIR106A, ACAN, RPS6KA5, CASP2, KLK13, CDK2, TFCP2, MAP3K3, ANXA6, SLCO1A2, XDH, NTRK1, BAX, RRM2, HDAC6, CD46, CTNNB1, DPYD, CDH1, P2RX1, MAOB, IL33, BMPR2,
AHSG, LIMK2, RET, GCH1, CEL, MAPKAPK2, IMPDH2, AMACR, SNCA, ACVR2B, PRKAA1, GPER1, AR, EDN1, RPA2, PIK3CB, CD40LG, PDK4, CYP1A2, DICER1, EGF, KCTD6, APOC3, CXCL12, CD274,
UGT2B7, MAPK9, CST7, PTK2, SKP2, SRC, KLK4, CRP, PHB1, PDPK1, RPS6KB1, TNFSF10, G6PD, NOTCH4, GSK3A, NEWENTRY, SERPING1, DUSP1, CCKBR, BMP7, TPX2, KDR, SNAP25, CD44, NR4A2,
NAA10, BECN1, PCSK9, PSMD9, CYP17A1, PHF8, TTR, NTRK2, CD38, MT-ND2, HASPIN, JAK3, ASIC3, DEFA5, GSK3B, UGT1A9, APLP2, ATF1, CASP8, PAK1, BRAF, HMGCR, MIR375, ALOX5, PLK1,
RB1, CTTN, SPHK1, NGF, ESR2, SMARCB1, AKR1C1, CD4, PLA2G4A, ADH1C, TPT1, CAPN3, CETP, SMAD7, ARAF, HDC, STAT3, CDK1, TYMP, TYRO3, SMAD2, MAP3K14, IL6, F2, MIR181B1,
HSF1, FLT3LG, HINFP, BMF, LEFTY1, CD80, STAP2, PARD6A, SIRT1, IFN1@, GOPC, FPR1, TLR9, IL2, PPP6C, CFI, INPPL1, APOBEC3B, NPAT, AQP9, FBXW7, PON1, PI4KB, SULF1, BAD,
AKT2, CCL24, DLL1, SLC6A4, MMP13, SLC22A6, NOX5, ARRB1, MUC4, CDK4, MEN1, DNMT1, CDC45, MIF, CDKN2D, CYP3A5, APOB, RBP2, LTF, IL15, RUNX1, CYP2C19, HDAC8, SLC28A1, FURIN,
HTATIP2, MDM2, P2RY12, TNFRSF11B, ALOX12, MMP7, WEE1, BACE1, SLC12A1, APOBEC3A, SERPINA1, TRPV6, LMNA, CTSK, CYP2E1, MGP, ALOX5AP, MPO, G6PC2, IL17A, CR2, SERPINA5, THBS1, PSEN1, F8,
PPARG, HSD17B1, TMSB4X, RELN, LOXL2, CDK9, CSN2, CREB1, CYP24A1, CSNK2A1, RBBP8, SETD7, MAN2B1, IGF1R, PRCP, CTSB, STK4, ELANE, HDAC3, IRAK4, CD70, EFEMP1, H2AX, PTGS2, PRKCZ,
CDKN1A, DIABLO, ATAD2, PDCD1, HSP90AA1, F2RL1, NAA50, ITGAV, AMY2A, RXFP3, F5, FOXM1, FASN, TOPORS, FASLG, EIF5A, SRPK1, DEFB4A, PAIP1, HDAC1, RTN4, TRPC3, UCP2, CYP2J2, POGLUT1,
GDF15, AREG, NFE2L2, TNFRSF1B, EGLN1, FOXD3, CYP19A1, CYP2D6, MASP1, SENP6, ENTPD1, PTGS1, THBD, GLI1, RAB5A, CDC6, PIK3CG, SERPINA3, HGF, SLC22A2, TNFSF13B, CA1, MDM4, RAPGEF3, PAPPA,
MYD88, GALK1, MIR17, HMOX1, CA9, F10, CYP1B1, DDR2, UROD, CFLAR, SAMHD1, CCL2, MYC, CCN2, PREP, RRN3, SLC47A1, LRRK2, SLC29A1, ENGASE, MAP2K7, IFNG, C3, PLAU, BMP2,
ANO1, MAN2B2, FYN, CCNE1, RAB3A, MAP2K5, HPSE, LMNB2, MIR143, CHRNA7, APOE, FLT4, MYCN, MTOR, BCL6, SFRP4, PSMD4, RHOA, ANGPT2, CPSF4, IL23A, CHKA, KLK7, RLN3, EBP,
MAP2K1, FDPS, ABCG2, CC2D1A, KCNA3, PDE4B, ACKR3, KYAT1, PLG, CTSC, TOP2B, PTAFR, SMARCAL1, PIM1, DEFB103B, NFYC, CDKN2C, ROCK1, COL1A1, CMA1, PISD, KLF6, STMN1, PSEN2, ID1,
HTR1A, SLC9A1, DELEC1, ALK, KCTD21, ITGB2, DPP4, KMT2A, NOX4, MIR200A, TOP2A, CTAG1B, CXCR3, NF1, ERBB3, VHL, ABL2, WFDC12, MIR200B, COMT, WRN, MAP3K11, CHGA, SET, GART,
EIF3A, PPME1, BGN, PRKCA, CHEK2, CCR5, SEPTIN9, STK11, TXN, LGALS3, IAPP, AXIN1, GNA11, FRK, PARP1, XRCC6P2, TGFB1, PEPD, NAMPT, PDCD4, TERC, MVK, AKR1C3, BIRC5, PMAIP1,
SH2B1, EGFR, NAA15, KDM1A, FOXP3, CCNB1, QPCT, F7, RAF1, SLC5A1, PDGFRB, MAPK7, SERPINA10, F2R, SLC5A5, MIR125B1, LOX, BCL2, IL1B, TDP1, SLC15A2, CYP1A1, CAV1, ACE, ELK1,
ADH5, EDNRB, PDGFRA, CYP2A13, RECK, HBEGF, SLC16A1, B4GALT1, GAST, CBL, MMP2, EPHA2, NQO2, MRE11, HSP90B1, HSPA5, GP6, NFYA, MIR145, BMI1, PTPN1, YWHAH, TIMP2, CTSD, GNB3,
PNMT, E2F1, PIK3CD, XIAP, CSF2, MAPK14, H2AZ1, GNB2, HDAC2, SLC22A1, TNFRSF10B, GRB2, HLA-DQB1, KAT2B, MAPK1, BIRC3, BIRC2, GNAQ, TIMP1, GIPR, MAPT, MC5R, FRZB, MIR125B2, ATP2B1,
TGFA, FEN1, KLF5, MC1R, PROCR, CCND1, SULF2, NTRK3, BRCA2, CD7, HIF1A, MAPK8, AGTR1, BCR, HES1, SIRT2, ATP2B4, SLC6A5, SLC8A1, PIGF, IDO1, PLCG1, MITF, RAC1, PTGES,
KLK5, DGAT1, KIF11, SLC47A2, PRAME, SLC5A2, PROS1, VEGFA, IL5, TP63, STUB1, DDAH1, BID, GAS6, PDK1, JUN, JAK1, SRSF6, TNKS, IKBKE, BCHE, SLCO1B1, TFPI, CYP11B2, EIF2AK2,
SPINT2, EIF3H, SLCO1B3, MPI, ITGA5, CYP3A4, CHEK1, BBC3, PRKDC, LSS, ISG15, NF2, STXBP6, AKAP13, STAG2, IL10, DNM1, MECP2, EPHX2, CDC20, CFTR, TPH2, CHI3L1, ERBB2, TOP1MT,
FPR2, ID3, HSD17B3, HTT, AURKB, DPP3, INS, PI3, SFRP1, BCL2L11, CXCR4, ACHE, CDKN2A, CA4, ADAMTS13, BST2, DUSP10, HINT1, FGFR2, KCNH2, PDE4D, SPI1, ITGA2B, HSD3B1, EIF4EBP1,
PIAS1, MET, MAPK3, ALPI, TWIST1, KRAS, PIK3R1, TERT, ABCC1, CCNA2, CUL5, POU2F1, PTEN, LDHB, NFKB1, UROS, CD24, BRD4, JPT1, CDC25C, TMTC1, DYRK1A, USP7, ABL1, GREM1,
RIPK1, GADD45A, APP, ICAM1, F3, SPRY2, NFATC1, RRM1, PLAUR, SERPINE1, FSHR, DEFA1, RAP1GDS1, MIR302A, GRPR, BAK1, SRP72, ADAM17, CDKN1C, ABCB1, PALB2, MUC1, MMP1, SND1, HDAC5,
KDM3A, ATM, CDK12, MMP10, H6PD, FLG, CD34, SRD5A1, SERPINB5, GPX3, TIMP3, JAK2, HTR2A, CDKN1B, DDX3X, ATR, TNKS2, BDKRB1, SMAD4, NOTCH1, KIT, PARP2, MIR200C, CXCL8, PIAS3,
XPA, ADIPOQ
